microRNA set: NAD+-protein-tyrosine ADP-ribosyltransferase activity (GO:0140808)
Species: Mus musculus
Database: miEAA, GO Annotations indirect mature

microRNAs (1):
- mmu-miR-7a-5p
